hypocholesteremia
Mus musculus, Alliance of Genome Resources disease annotations

A disease of metabolism characterized by resence of abnormally low (hypo-) levels of cholesterol in the blood (-emia).

Identifier: DOID:0061212
Synonyms: hypocholesterolemia
Parent terms: is a Dyslipidemias
Evidence codes: IEA electronic annotation

Associated genes (1):
- Ucp3 (uncoupling protein 3 (mitochondrial, proton carrier)): implicated via orthology, IEA based on UCP3 (Hsa)
